Relations of Homo sapiens VWCE in MSigDB transcription factor motif sets, through Pathway Commons

VWCE has its expression controlled by GTF3A; HNF4A; MTF1; SP1; SP3.